# Kidney Function - Ascending Limb of The Loop of Henle

Organism: Rattus norvegicus
Source: PathWhiz, Enrichment Map gene sets
Note: members projected from human orthologs

Genes (12):
- Clcnkb (chloride voltage-gated channel Kb)
- Fxyd2 (FXYD domain-containing ion transport regulator 2)
- Atp1a4 (ATPase Na+/K+ transporting subunit alpha 4)
- Atp1a2 (ATPase Na+/K+ transporting subunit alpha 2)
- Slc12a1 (solute carrier family 12 member 1)
- Slc12a6 (solute carrier family 12, member 6)
- Atp1b1 (ATPase Na+/K+ transporting subunit beta 1)
- Ren (renin)
- Atp1b2 (ATPase Na+/K+ transporting subunit beta 2)
- Atp1b3 (ATPase Na+/K+ transporting subunit beta 3)
- Atp1a3 (ATPase Na+/K+ transporting subunit alpha 3)
- Atp1a1 (ATPase Na+/K+ transporting subunit alpha 1)

Identifier: PW122277
